Balantidiasis
Homo sapiens, Harmonizome dataset DISEASES Text-mining Gene-Disease Association Evidence Scores 2025

A parasitic protozoa infectious disease involving infection caused by Balantidium coli. The trophozoites are capable of attacking the intestinal epithelium, creating ulcers and causing bloody diarrhea. The infectiou has_symptom cramping, has_symptom abdominal pain, has_symptom nausea and has_symptom foul breath. (Human Disease Ontology, DOID_12386)

Set type: disease
Association: gene-disease associations from automated text-mining of biomedical literature
Measurement: association by text-mining

Genes (26):
CYB5R3, HERC4, CLASP1, TASP1, HACD1, CEP250, GABRE, TLK2, SPAG6, TLK1, FMN2, MAPRE1, ARL2, SENP8, RHCE, NEK1, NKTR, RAB6A, CCNH, STK3, JUP, FAM107B, HTATIP2, CNTLN, ECT2,
ANLN
